# Anchoring fibril formation

Organism: Homo sapiens
Source: Harmonizome dataset Reactome Pathways 2014
Set type: pathway

Genes (7):
- COL7A1 (collagen type VII alpha 1 chain)
- BMP1 (bone morphogenetic protein 1)
- LAMC2 (laminin subunit gamma 2)
- LAMB3 (laminin subunit beta 3)
- LAMA3 (laminin subunit alpha 3)
- TLL1 (tolloid like 1)
- TLL2 (tolloid like 2)

Link: http://www.reactome.org/PathwayBrowser/#/R-HSA-2214320
